Organism: Mus musculus
Source: miEAA, miRWalk GO mature

microRNAs (1):
mmu-miR-30a-5p

microRNA set: GO0042908 xenobiotic transport
